# abnormal pleura morphology

Organism: Mus musculus
Source: Mouse Genome Informatics, Mammalian Phenotype annotations of single-gene genotypes

any structural anomaly of the serous membrane surrounding the lungs and lining the walls of the pleural cavity

Genes whose perturbation gives this phenotype (1):
- Elk3 (ETS transcription factor ELK3): Elk3<tm1Wlyk>/Elk3<tm1Wlyk> PMID:11566878

Further genes annotated to more specific terms (1):
Lama5

Identifier: MP:0010820
Parent terms: is a abnormal respiratory system morphology
Child terms with annotated genes: abnormal visceral pleura morphology (1)
